KLHL20
Homo sapiens, miEAA, NPInter mature

microRNAs (12):
hsa-miR-136-3p, hsa-miR-219a-5p, hsa-miR-302a-3p, hsa-miR-302b-3p, hsa-miR-302d-3p, hsa-miR-302e, hsa-miR-33a-3p, hsa-miR-369-3p, hsa-miR-375-3p, hsa-miR-4782-5p, hsa-miR-520a-5p, hsa-miR-520d-5p
